Organism: Mus musculus
Source: Mouse Genome Informatics, Mammalian Phenotype annotations of single-gene genotypes

Genes whose perturbation gives this phenotype (1):
- Pdgfra (platelet derived growth factor receptor, alpha polypeptide): Pdgfra<tm2Sor>/Pdgfra<tm2Sor> PMID:20071345

Phenotype: abnormal dorsal mesocardium morphology
any structural anomaly of the part of the mesocardium that lies dorsal to the embryonic heart; the dorsal mesocardium gives rise to the transverse sinus of the pericardium in the adult
Identifier: MP:0010548
Parent terms: is a abnormal mesocardium morphology
